# KEGG_TYROSINE_METABOLISM

Organism: Homo sapiens
Source: MSigDB 2026.2.Hs, KEGG legacy pathways

Tyrosine metabolism

Members (42):
HPD, TPO, GOT2, AOC2, PNMT, ALDH3A1, GSTZ1, FAH, TYRP1, ADH4, MIF, ADH6, HGD, ADH1B, GOT1, ADH7, TYR, DCT, AOC3, ALDH1A3, COMT, BUD23, NAA80, MAOA, DBH,
DDC, HEMK1, TAT, IL4I1, ALDH3B2, ADH5, MAOB, METTL6, ADH1A, ADH1C, ALDH3B1, TH, LCMT2, LCMT1, AOX1, METTL2B, TRMT11

Exact source: hsa00350
